Organism: Bos taurus
Source: Gene Ontology annotations
Aspect: biological process
Evidence codes: IEA electronic annotation

Genes annotated directly: involved in, IEA (4):
- C1QL2 (complement C1q like 2)
- C1QL3 (complement C1q like 3)
- CSMD2 (CUB and Sushi multiple domains 2)
- RELN (reelin)

Further genes annotated to more specific terms (3):
- NLGN2 (neuroligin 2)
- ZDHHC12 (zinc finger DHHC-type palmitoyltransferase 12)
- NRXN1 (neurexin 1)

GO term: postsynaptic density assembly
The aggregation, arrangement and bonding together of a set of components to form a postsynaptic density, a region that lies adjacent to the cytoplasmic face of the postsynaptic membrane at excitatory synapse.
Identifier: GO:0097107
Synonyms: post synaptic density assembly; post-synaptic density assembly; PSD assembly
Parent terms: is a postsynaptic density organization; is a postsynaptic specialization assembly; part of excitatory synapse assembly
Child terms with annotated genes: gephyrin clustering involved in postsynaptic density assembly (3)
